external side of plasma membrane (GO:0009897)
Rattus norvegicus, miEAA, GO Annotations indirect mature

microRNAs (24):
rno-miR-193b-3p, rno-let-7i-5p, rno-miR-34a-3p, rno-miR-1-3p, rno-miR-221-5p, rno-miR-383-5p, rno-miR-29b-3p, rno-miR-21-5p, rno-miR-208a-3p, rno-miR-199a-5p, rno-miR-100-5p, rno-miR-181c-5p, rno-miR-124-3p, rno-miR-99b-5p, rno-miR-144-3p, rno-miR-17-5p, rno-miR-223-3p, rno-miR-133a-3p, rno-miR-195-5p, rno-miR-344b-1-3p, rno-miR-30a-3p, rno-miR-99a-5p, rno-miR-27a-3p, rno-miR-133b-3p
